Organism: Homo sapiens
Source: miEAA, TransmiR Transcription factors precursor

microRNAs (194):
hsa-mir-192 hsa-mir-3193 hsa-mir-1290 hsa-mir-6529 hsa-mir-95 hsa-mir-3189 hsa-mir-146b hsa-mir-641 hsa-mir-615 hsa-mir-6715a hsa-mir-4745 hsa-mir-4632 hsa-mir-3929 hsa-mir-5700 hsa-mir-6730 hsa-mir-5088 hsa-mir-4734 hsa-mir-6513 hsa-mir-1304 hsa-mir-103a-2 hsa-mir-29b-2 hsa-mir-5588 hsa-mir-663a hsa-mir-4540 hsa-mir-6779
hsa-mir-885 hsa-mir-3161 hsa-mir-1301 hsa-mir-144 hsa-mir-106b hsa-mir-7851 hsa-mir-4506 hsa-mir-325 hsa-mir-6814 hsa-mir-3160-1 hsa-mir-153-2 hsa-mir-4633 hsa-mir-12121 hsa-mir-133a-1 hsa-mir-1302-3 hsa-mir-125b-2 hsa-mir-5696 hsa-mir-6846 hsa-mir-1178 hsa-mir-6771 hsa-mir-657 hsa-mir-10399 hsa-mir-4450 hsa-mir-3174 hsa-mir-5093
hsa-mir-3529 hsa-mir-6073 hsa-mir-6792 hsa-mir-548w hsa-mir-762 hsa-mir-1284 hsa-mir-21 hsa-mir-22 hsa-mir-455 hsa-let-7c hsa-mir-3621 hsa-mir-4999 hsa-mir-101-2 hsa-mir-1252 hsa-mir-6762 hsa-mir-3150b hsa-mir-1236 hsa-mir-7703 hsa-mir-6772 hsa-mir-6842 hsa-mir-4761 hsa-mir-4519 hsa-mir-6853 hsa-mir-384 hsa-mir-4437
hsa-mir-5690 hsa-mir-3159 hsa-mir-148a hsa-mir-99a hsa-mir-10396a hsa-mir-4728 hsa-mir-6791 hsa-mir-1228 hsa-mir-6875 hsa-mir-548v hsa-mir-4256 hsa-mir-1203 hsa-mir-4492 hsa-mir-6769a hsa-mir-761 hsa-mir-1250 hsa-mir-6860 hsa-mir-629 hsa-mir-4696 hsa-mir-7161 hsa-mir-6805 hsa-mir-6794 hsa-mir-7114 hsa-mir-6883 hsa-mir-4320
hsa-mir-5707 hsa-mir-6752 hsa-mir-3131 hsa-mir-6745 hsa-mir-6799 hsa-mir-579 hsa-mir-6845 hsa-mir-5187 hsa-mir-3648-2 hsa-mir-1469 hsa-mir-595 hsa-mir-6753 hsa-mir-6084 hsa-mir-6737 hsa-mir-194-2 hsa-mir-6072 hsa-mir-4726 hsa-mir-4732 hsa-mir-29c hsa-mir-548ah hsa-mir-338 hsa-mir-4312 hsa-mir-6816 hsa-mir-25 hsa-mir-4530
hsa-mir-4306 hsa-mir-4690 hsa-mir-107 hsa-mir-3939 hsa-mir-4485 hsa-mir-6838 hsa-mir-499b hsa-mir-1825 hsa-mir-3978 hsa-mir-1914 hsa-mir-3128 hsa-mir-4722 hsa-mir-9898 hsa-mir-196a-2 hsa-mir-6859-3 hsa-mir-12136 hsa-mir-8085 hsa-mir-8059 hsa-mir-3646 hsa-mir-6784 hsa-mir-1-2 hsa-mir-608 hsa-mir-4678 hsa-mir-3658 hsa-mir-5587
hsa-mir-7844 hsa-mir-5091 hsa-mir-1255b-2 hsa-mir-1302-10 hsa-mir-6505 hsa-mir-26b hsa-mir-3157 hsa-mir-6081 hsa-mir-3145 hsa-mir-3176 hsa-mir-544b hsa-mir-342 hsa-mir-5003 hsa-mir-1915 hsa-mir-3175 hsa-mir-3679 hsa-mir-6775 hsa-mir-93 hsa-mir-647 hsa-mir-548aq hsa-mir-3178 hsa-mir-4263 hsa-mir-208b hsa-mir-1180 hsa-mir-548h-2
hsa-mir-10393 hsa-mir-1303 hsa-mir-11181 hsa-mir-6859-1 hsa-mir-7-3 hsa-mir-3680-2 hsa-mir-6809 hsa-mir-1302-4 hsa-mir-4758 hsa-mir-3616 hsa-mir-451a hsa-mir-6787 hsa-mir-3150a hsa-mir-7854 hsa-mir-7973-2 hsa-mir-6854 hsa-mir-1256 hsa-mir-4664 hsa-mir-6076

microRNA set: HNF4G
